# SLC12A6

Organism: Homo sapiens
Source: miEAA, NPInter mature

microRNAs (27):
hsa-miR-1205 hsa-miR-122-3p hsa-miR-1243 hsa-miR-125b-2-3p hsa-miR-1271-5p hsa-miR-1286 hsa-miR-155-3p hsa-miR-181b-5p hsa-miR-181d-5p hsa-miR-194-5p hsa-miR-212-3p hsa-miR-27b-3p hsa-miR-3148 hsa-miR-3156-5p hsa-miR-3166 hsa-miR-320a-3p hsa-miR-320b hsa-miR-320c hsa-miR-320d hsa-miR-492 hsa-miR-494-3p hsa-miR-544b hsa-miR-548k hsa-miR-548u hsa-miR-652-3p
hsa-miR-802 hsa-miR-96-3p
